Disease: ACTH-independent macronodular adrenal hyperplasia 2
Species: Mus musculus
Database: Alliance of Genome Resources disease annotations
Description: An ACTH-independent macronodular adrenal hyperplasia that has material basis in a combination of autosomal dominant and second hit somatic mutation in the ARMC5 gene on chromosome 16p11.2.
Identifier: DOID:0111624
Synonyms: AIMAH2; macronodular adrenal hyperplasia 2; primary macronodular adrenal hyperplasia
Parent terms: is a ACTH-independent macronodular adrenal hyperplasia; is a Cushing Syndrome
Evidence codes: IEA electronic annotation

Associated genes (1):
- Armc5 (armadillo repeat containing 5): implicated via orthology, IEA based on ARMC5 (Hsa)
